Phenotype: Lateral displacement of patellae
Species: Homo sapiens
Database: Human Phenotype Ontology gene annotations
Identifier: HP:0006397
Parent terms: is a Abnormal patella morphology

Genes with this phenotype in their diseases (1):
- RAB23 (RAB23, member RAS oncogene family): RAB23-related Carpenter syndrome (OMIM:201000)
